GO0008081 phosphoric diester hydrolase activity
Mus musculus, miEAA, miRWalk GO mature

microRNAs (15):
mmu-let-7b-5p, mmu-miR-122-5p, mmu-miR-124-3p, mmu-miR-149-5p, mmu-miR-181a-5p, mmu-miR-19b-3p, mmu-miR-24-3p, mmu-miR-297a-5p, mmu-miR-301b-3p, mmu-miR-30e-5p, mmu-miR-340-5p, mmu-miR-34b-5p, mmu-miR-362-5p, mmu-miR-541-5p, mmu-miR-7b-5p
